# positive regulation of protein localization to basolateral plasma membrane

Organism: Rattus norvegicus
Source: Gene Ontology annotations
Aspect: biological process
Evidence codes: IDA direct assay

Any process that activates or increases the frequency, rate or extent of protein localization to basolateral plasma membrane.

Genes annotated directly (1):
- Cacng2 (calcium voltage-gated channel auxiliary subunit gamma 2): involved in, IDA PMID:17986442

Identifier: GO:1904510
Synonyms: positive regulation of protein localisation in basolateral plasma membrane; positive regulation of protein localisation to basolateral plasma membrane; positive regulation of protein localization in basolateral plasma membrane; up regulation of protein localisation in basolateral plasma membrane; up regulation of protein localisation to basolateral plasma membrane; up regulation of protein localization in basolateral plasma membrane
Parent terms: is a positive regulation of protein localization to cell periphery; is a regulation of protein localization to basolateral plasma membrane; is a positive regulation of protein localization to membrane
Regulates: positively regulates protein localization to basolateral plasma membrane
